Organism: Danio rerio
Source: ZFIN single-gene phenotypes, by affected structure or process
Aspect: zebrafish anatomy

Genes whose perturbation gives this phenotype (6):
- cdnf (cerebral dopamine neurotrophic factor): (decreased amount) cdnf<hki3/hki3> ZDB-PUB-200708-23; (radial glial cell decreased amount) cdnf<hki3/hki3> ZDB-PUB-200708-23
- cyp19a1a (cytochrome P450 family 19 subfamily A member 1a): (decreased distribution) WT + MO2-cyp19a1a ZDB-PUB-180606-6
- kiss1 (KiSS-1 metastasis suppressor): (neuronal action potential process quality) kiss1<sq1sj/sq1sj>; a12200Tg ZDB-PUB-170524-8
- npc2.1 (NPC intracellular cholesterol transporter 2, tandem duplicate 1): (vacuolated) npc2.1<waw302/waw302> (TL) ZDB-PUB-210515-9
- ntrk2b (neurotrophic tyrosine kinase, receptor, type 2b): (decreased amount) WT + MO2-ntrk2b ZDB-PUB-190216-5
- tph2 (tryptophan hydroxylase 2 (tryptophan 5-monooxygenase)): (absent) tph2<ct817/ct817> ZDB-PUB-190701-4

Further genes annotated to more specific terms (2):
- fgfr1a (fibroblast growth factor receptor 1a)
- pitpnc1a (phosphatidylinositol transfer protein cytoplasmic 1a)

Phenotype: raphe nucleus
Ventral hindbrain nuclei just caudal to the interpeduncular nucleus.
Identifier: ZFA:0001429
Synonyms: median raphe nucleus
Parent terms: is a hindbrain nucleus; part of midline column
Child terms with annotated genes: inferior raphe nucleus (1); superior raphe nucleus (3)
